# JUN (Jun proto-oncogene, AP-1 transcription factor subunit)

Organism: Homo sapiens
Source: ChEA3, Enrichr query co-occurrence library
Content: the 300 genes that most often appear with the factor in gene lists submitted for enrichment analysis

Co-occurring genes (298):
FOS, EGR1, DUSP12, ATF3, JUNB, BHLHE40, CDKN1A, KLF6, ZFP36, MYC, CCN1, GADD45B, DDIT4, BTG2, RHOB, KLF4, FOSB, IER3, NFKBIA, PPP1R15A, GADD45A, DUSP6, JUND, TXNIP, IER2,
NCOA3, NR4A1, RGS2, THBS1, SGK1, VIM, CEBPB, CCND1, PHLDA1, ID2, CCN2, DUSP5, MAFF, SERPINE1, HSPB1, HMOX1, SOCS3, BTG1, PTGS2, FOSL2, PXDN, ID3, ZFP36L1, TRIB1, TNFAIP3,
VEGFA, HOOK2, ERRFI1, GATD3, ANXA1, CD44, ADM, ID1, EGR2, KLF2, CITED2, MCL1, NR4A2, CEBPD, SLC38A1, PLK2, HBEGF, GDF15, FN1, IRS2, TSC22D3, PRNP, ANXA2, NDRG1, LGALS1,
CXCR4, PMAIP1, HSPA1A, STAT1, DNAJB1, HSPA5, IRF1, BCL6, SOX4, ETS1, UBC, HSPA8, HSP90AA1, ACTB, NFIL3, TNFRSF12A, IER5, FOSL1, MT2A, ICAM1, DDIT3, CSRNP1, DDR2, NFKBIZ, ITM2C,
KLF10, EMP1, CCL2, STAT3, INSIG1, ADAMTS1, SQSTM1, S100A10, CXCL10, GADD45G, DUSP4, SDC4, IGFBP3, SPARC, TUBA1A, COL1A1, CXCL2, SMAD3, CAV1, IFITM3, AHNAK, APOE, ETS2, RND3, B2M,
FTH1, CNTN1, S100A6, LGALS3, CXXC1, HIF1A, LMNA, CCND2, GEM, AURKB, TGFBI, TIMP2, TIPARP, LONP1, CLU, PLAUR, APP, DLEC1, ARL4C, ZFP36L2, TRAF3, EGFR, IL1B, ATP1B1, MARCKS,
SMIM29, HSP90AB1, TIMP3, NR3C1, TGM2, MAFB, NRP1, HERPUD1, CD9, CXCL8, TPM1, TSC22D1, PIK3R1, TINAGL1, SLC2A1, LRIG1, SOX9, SERPINE2, ATF4, PLPP3, EDN1, CTDSP2, EPAS1, CSTB, GRN,
GSN, MTCH1, HSPH1, PLAU, MYH9, PFKFB3, SLC38A2, H1-2, TRIB3, CSRP1, TGFBR2, ENC1, SMAD7, S100A4, FHL2, SLC7A5, KLF9, IGFBP5, ANXA5, EPHA2, XBP1P1, ADRB2, ACTG1, HSPA1B, SOCS2,
SERPINH1, ABCA1, TUBB2A, PGAP3, PDPK1, FOXO3, TIMP1, IGFBP4, ARRDC3, PLIN2, IL6, PNRC1, TAGLN2, BAG3, RUNX1, CYP1B1, GLUL, NFE2L2, LDLR, EZR, HMGCS1, IFRD1, COLEC11, AKAP12, POLR1G,
SLC2A3, NR4A3, BCL2, SLC25A21, FABP5P1, EGR3, GAPDH, ARID5B, SPRY2, SERPINB8, CEBPA, TUBB6, LDHA, GBP2, JAG1, COL4A1, NAMPT, KRT18, CTNNB1, CTSB, FSTL1, DPYSL2, PXMP2, HOOK1, DUSP10,
PRSS23, SELENOP, MCM2, TFRC, NEDD9, PMEPA1, NUPR1, TOB1, F2R, MRPS12, HSP90B1, GNAS, NOTCH1, MAT2A, MARCKSL1, SLC7A11, GJA1, ANXA3, TGIF1, BASP1, ACTN1, AHR, BIRC3, SLC3A2, MMP2,
CD74, CKB, CTSL, C3, TCF7L2, NFKB1, CTSD, VCAN, PSAT1, CNN3, ISG15, FLNA, PKM, CD55, COL1A2, CLIC4, LGALS3BP, CD83, IRF2BP2, EIF1, TNC, SOD2, SERTAD1
